# Dom34-Hbs1 complex

Organism: Gallus gallus
Source: Gene Ontology annotations
Aspect: cellular component
Evidence codes: IBA biological aspect of ancestor; IEA electronic annotation; ISS sequence or structural similarity

A protein complex consisting of one subunit known as Dom34 or Pelota that has similarity to translation termination factor eRF1, and another subunit, Hbs1, that is a GTPase with similarity to translation termination factor eRF3. The Dom34-Hbs1 complex has a role in cotranslational mRNA quality control by promoting ribosomal subunit dissociation and peptidyl-tRNA release when translation is stalled, facilitating no-go decay and nonstop decay.

Genes annotated directly (1):
- PELO (pelota mRNA surveillance and ribosome rescue factor): part of, IBA; IEA; ISS

Identifier: GO:1990533
Synonyms: Dom34:Hbs1 complex
Parent terms: is a protein-containing complex
